# 9-Phenanthrenol

Organism: Homo sapiens
Source: DSigDB
Evidence: PubChem bioassay activity

Targets (5):
- AHR (aryl hydrocarbon receptor): AhR Potency (uM) 6.60073 uM; Potency 8.6349 uM
- ESR1 (estrogen receptor 1): Potency 24.5412 uM; Ratio Potency (uM) 50.8943 uM
- NR3C1 (nuclear receptor subfamily 3 group C member 1): Potency 19.4938 uM
- AR (androgen receptor): Potency 13.6854 uM
- CYP19A1 (cytochrome P450 family 19 subfamily A member 1): Potency 6.859 uM
